# Kidney-L3-Podocyte

Organism: Homo sapiens
Source: Enrichr library Azimuth 2023
Set type: marker genes of a cell type
Resource: https://azimuth.hubmapconsortium.org/

Genes (9):
NTNG1, ADAMTS19, FMN2, PTPRQ, TARID, NPHS1, ARHGEF26, ZNF804A, WT1
